Set: NKAP
Species: Homo sapiens
Database: Harmonizome dataset Pathway Commons Protein-Protein Interactions
Description: NFKB activating protein. This gene encodes a protein that is involved in the activation of the ubiquitous transcription factor NF-kappaB. This protein is associated with the the histone deacetylase HDAC3 and with the Notch corepressor complex, and it thereby acts as a transcriptional repressor of Notch target genes. It is also required for alphabeta T cell development. A related pseudogene has been identified on chromosome X, while a related and intronless retrocopy, which has an intact CDS and may be functional, is located on chromosome 6. [provided by RefSeq, May 2010] (NCBI Entrez Gene Database, 79576)
Link: http://www.ncbi.nlm.nih.gov/gene/79576
Set type: interacting protein
Association: protein-protein associations from low-throughput or high-throughput protein-protein interaction data
Measurement: association by data aggregation

Genes (103):
- CSNK2A2 (casein kinase 2 alpha 2)
- PNN (pinin, desmosome associated protein)
- CSNK2A1 (casein kinase 2 alpha 1)
- CEP70 (centrosomal protein 70)
- PIP4K2C (phosphatidylinositol-5-phosphate 4-kinase type 2 gamma)
- NKAPD1 (NKAP domain containing 1)
- KPNB1 (karyopherin subunit beta 1)
- U2AF1 (U2 small nuclear RNA auxiliary factor 1)
- RPS12 (ribosomal protein S12)
- DHX15 (DEAH-box helicase 15)
- CUL5 (cullin 5)
- CDC5L (cell division cycle 5 like)
- SAP18 (Sin3A associated protein 18)
- PCBP2 (poly(rC) binding protein 2)
- NOLC1 (nucleolar and coiled-body phosphoprotein 1)
- PRPF19 (pre-mRNA processing factor 19)
- EIF3J (eukaryotic translation initiation factor 3 subunit J)
- PRMT1 (protein arginine methyltransferase 1)
- RYBP (RING1 and YY1 binding protein)
- DCAF7 (DDB1 and CUL4 associated factor 7)
- PLRG1 (pleiotropic regulator 1)
- THRAP3 (thyroid hormone receptor associated protein 3)
- ZC3H18 (zinc finger CCCH-type containing 18)
- RING1 (ring finger protein 1)
- TUBB (tubulin beta class I)
- BRD2 (bromodomain containing 2)
- SDAD1 (SDA1 domain containing 1)
- UBC (ubiquitin C)
- SAP30BP (SAP30 binding protein)
- EIF3B (eukaryotic translation initiation factor 3 subunit B)
- HADHB (hydroxyacyl-CoA dehydrogenase trifunctional multienzyme complex subunit beta)
- TTC14 (tetratricopeptide repeat domain 14)
- DHX8 (DEAH-box helicase 8)
- PPIG (peptidylprolyl isomerase G)
- YAF2 (YY1 associated factor 2)
- BCR (BCR activator of RhoGEF and GTPase)
- THAP1 (THAP domain containing 1)
- FBRSL1 (fibrosin like 1)
- CCNL2 (cyclin L2)
- RPS4Y1 (ribosomal protein S4 Y-linked 1)
- HNRNPU (heterogeneous nuclear ribonucleoprotein U)
- RPL23 (ribosomal protein L23)
- RPS3 (ribosomal protein S3)
- HIRIP3 (HIRA interacting protein 3)
- CCDC59 (coiled-coil domain containing 59)
- FBRS (fibrosin)
- HAGHL (hydroxyacylglutathione hydrolase like)
- FAM124A (family with sequence similarity 124 member A)
- GTPBP4 (GTP binding protein 4)
- LUC7L2 (LUC7 like 2, pre-mRNA splicing factor)
- BCAS2 (BCAS2 pre-mRNA processing factor)
- RBMX2 (RNA binding motif protein X-linked 2)
- RBM39 (RNA binding motif protein 39)
- SDC2 (syndecan 2)
- SUMO2 (small ubiquitin like modifier 2)
- HNRNPA1 (heterogeneous nuclear ribonucleoprotein A1)
- GPC4 (glypican 4)
- RPS24 (ribosomal protein S24)
- CSNK2B (casein kinase 2 beta)
- PCGF5 (polycomb group ring finger 5)
- DDX41 (DEAD-box helicase 41)
- RRP1B (ribosomal RNA processing 1B)
- CCNL1 (cyclin L1)
- DHX9 (DExH-box helicase 9)
- WDR5 (WD repeat domain 5)
- CDK11A (cyclin dependent kinase 11A)
- TUBA1A (tubulin alpha 1a)
- YBX1 (Y-box binding protein 1)
- RNPS1 (RNA binding protein with serine rich domain 1)
- EFCAB14 (EF-hand calcium binding domain 14)
- RPL26 (ribosomal protein L26)
- BUB3 (BUB3 mitotic checkpoint protein)
- ARK2N (arkadia (RNF111) N-terminal like PKA signaling regulator 2N)
- HADHA (hydroxyacyl-CoA dehydrogenase trifunctional multienzyme complex subunit alpha)
- SRRM1 (serine and arginine repetitive matrix 1)
- PRPF3 (pre-mRNA processing factor 3)
- PIP4K2A (phosphatidylinositol-5-phosphate 4-kinase type 2 alpha)
- RPS17 (ribosomal protein S17)
- RNF2 (ring finger protein 2)
- RPS2 (ribosomal protein S2)
- RPS8 (ribosomal protein S8)
- AUTS2 (activator of transcription and developmental regulator AUTS2)
- TCOF1 (treacle ribosome biogenesis factor 1)
- H1-0 (H1.0 linker histone)
- RPS9 (ribosomal protein S9)
- NRP1 (neuropilin 1)
- PRPF40A (pre-mRNA processing factor 40A)
- RPS14 (ribosomal protein S14)
- SQSTM1 (sequestosome 1)
- RPS6 (ribosomal protein S6)
- COIL (coilin)
- GPATCH2 (G-patch domain containing 2)
- CDK11B (cyclin dependent kinase 11B)
- DEK (DEK proto-oncogene)
- PIP4K2B (phosphatidylinositol-5-phosphate 4-kinase type 2 beta)
- ZNF687 (zinc finger protein 687)
- NUCLEOLIN (nucleolin multifunctional protein)
- RNF111 (ring finger protein 111)
- PRRC2C (proline rich coiled-coil 2C)
- FRA10AC1 (FRA10A associated CGG repeat 1)
- PCGF3 (polycomb group ring finger 3)
- SRPK1 (SRSF protein kinase 1)
- KMT2A (lysine methyltransferase 2A)
